Organism: Homo sapiens
Source: Rat Genome Database disease ontology annotations
Further genes annotated only to more specific terms: 920
Evidence codes: EXP inferred from experiment

Genes annotated directly (19):
- AGER (advanced glycosylation end-product specific receptor): EXP from CTD PMID:19553346
- AGT (angiotensinogen): EXP from CTD PMID:12054679
- AHR (aryl hydrocarbon receptor): EXP from CTD PMID:20961953
- ANGPT1 (angiopoietin 1): EXP from CTD PMID:18502941
- CDKN1A (cyclin dependent kinase inhibitor 1A): EXP from CTD PMID:27652271
- CREM (cAMP responsive element modulator): EXP from CTD PMID:12791704
- CSF3 (colony stimulating factor 3): EXP from CTD PMID:18785976
- EDN1 (endothelin 1): EXP from CTD PMID:12791704
- F2 (coagulation factor II, thrombin): EXP from CTD PMID:26385185
- IGF2R (insulin like growth factor 2 receptor): EXP from CTD PMID:39109785
- MAPK1 (mitogen-activated protein kinase 1): EXP from CTD PMID:12237323
- MAPK3 (mitogen-activated protein kinase 3): EXP from CTD PMID:12237323
- MT-ATP6 (mitochondrially encoded ATP synthase 6): EXP from CTD PMID:18273840
- MT-CO1 (mitochondrially encoded cytochrome c oxidase I): EXP from CTD PMID:20582486
- NPY (neuropeptide Y): EXP from CTD PMID:9812770
- PTEN (phosphatase and tensin homolog): EXP from CTD PMID:19211884
- RLN1 (relaxin 1): EXP from CTD PMID:22028442
- SIRT1 (sirtuin 1): EXP from CTD PMID:23297412
- TRPC6 (transient receptor potential cation channel subfamily C member 6): EXP from CTD PMID:20177073

Disease: Hypertrophy
General increase in bulk of a part or organ due to CELL ENLARGEMENT and accumulation of FLUIDS AND SECRETIONS, not due to tumor formation, nor to an increase in the number of cells (HYPERPLASIA).
Identifier: DOID:9000040
Synonyms: Hypertrophies
Parent terms: is a Anatomical Pathological Conditions
Child terms with annotated genes: myostatin-related muscle hypertrophy (1); Splenomegaly (91); Cardiomegaly (744); Hepatomegaly (158)
